Organism: Mus musculus
Source: Gene Ontology annotations
Aspect: biological process
Evidence codes: IMP mutant phenotype

Genes annotated directly (4):
- Srf (serum response factor): acts upstream of or within, IMP PMID:24218621
- Rarg (retinoic acid receptor, gamma): acts upstream of or within, IMP (results in development of trachea cartilaginous ring) PMID:8388780; IMP (results in development of cricoid cartilage) PMID:9376317
- Rara (retinoic acid receptor, alpha): acts upstream of or within, IMP (results in development of cricoid cartilage) PMID:9376317
- Sox9 (SRY (sex determining region Y)-box 9): acts upstream of or within, IMP PMID:24218621

Further genes annotated to more specific terms (4):
Rspo2, Hoxa5, Lrp6, Wnt7b

GO term: trachea cartilage development
The process whose specific outcome is the progression of the tracheal cartilage over time, from its formation to the mature structure. Cartilage is a connective tissue dominated by extracellular matrix containing collagen type II and large amounts of proteoglycan, particularly chondroitin sulfate.
Identifier: GO:0060534
Parent terms: is a cartilage development; part of trachea development
Child terms with annotated genes: trachea cartilage morphogenesis (4)
